GO term: DNA-binding transcription factor activity, RNA polymerase II-specific
Species: Sus scrofa
Database: Gene Ontology annotations
Description: A DNA-binding transcription factor activity that modulates the transcription of specific gene sets transcribed by RNA polymerase II.
Identifier: GO:0000981
Synonyms: RNA polymerase II transcription factor activity, sequence-specific DNA binding; RNA polymerase II transcription factor activity, sequence-specific transcription regulatory region DNA binding; sequence-specific DNA binding RNA polymerase II transcription factor activity
Parent terms: is a DNA-binding transcription factor activity
Child terms with annotated genes: DNA-binding transcription repressor activity, RNA polymerase II-specific (237); DNA-binding transcription activator activity, RNA polymerase II-specific (356); nuclear receptor activity (57)
Aspect: molecular function
Evidence codes: IBA biological aspect of ancestor; IEA electronic annotation; ISS sequence or structural similarity

Genes annotated directly (11):
- ARNT (aryl hydrocarbon receptor nuclear translocator): contributes to, IEA | enables, IBA
- ATF4 (activating transcription factor 4): contributes to, IEA | enables, IEA
- FOSL2 (FOS like 2, AP-1 transcription factor subunit): contributes to, IEA | enables, IBA
- IRF1 (interferon regulatory factor 1): enables, ISS; IEA
- MEF2A (myocyte enhancer factor 2A): enables, ISS; IBA
- MEF2C (myocyte enhancer factor 2C): enables, IEA; ISS; IBA
- POU1F1 (POU class 1 homeobox 1): enables, IEA; IBA; ISS
- SOX10 (SRY-box transcription factor 10): enables, ISS; IBA; IEA
- STAT1 (signal transducer and activator of transcription 1): enables, ISS; IBA; IEA
- STAT3 (signal transducer and activator of transcription 3): enables, ISS; IBA
- TP53 (tumor protein p53): enables, ISS; IBA

Genes annotated directly: enables, IBA (553):
GLI2, ZNF582, ZNF81, ZNF565, TCFL5, A0A287ABY1, LBX2, ZNF18, F1RKN1, KLF16, SP140, TFEB, NEUROG2, TBX4, ZNF521, ZNF165, PEG3, FOXB2, ZHX3, FOXE3, ZNF331, PAX1, A0A286ZVX9, RARB, SOHLH2,
LOC100626048, RFX3, PRDM2, NFX1, ZNF672, ZKSCAN5, ZNF311, HNF1B, FOXL3, FOXI1, ST18, LOC110261296, ZBTB41, F1SCQ2, NFXL1, CREB3L2, LOC110261313, ZNF713, F1SEY5, ASCL2, RFX8, TFDP2, ZNF773, OSR2, ZNF213,
DMRT1, ZNF391, TCF24, LOC110261312, LOC102167351, FOXJ1, ZBTB9, MXI1, A0A287B062, BATF3, ZNF554, ZBTB25, SP7, ZBTB21, ZIC1, ZNF134, LOC110261286, ELK4, HIVEP1, LOC100157987, LOC106504178, EOMES, A0A5G2R000, ZNF835, ZNF684,
DMRTA2, NEUROD6, MEF2B, MXD1, NRL, ZNF614, DMRTA1, FOXQ1, ZNF251, ZSCAN9, LOC110261306, LOC100737912, ZNF114, NEUROD4, A0A5G2QDW9, NFE2L3, KLF15, OLIG3, LOC106508762, ZNF697, PLAG1, MYF5, ZNF449, LOC106508100, ZNF527,
SP5, NPAS3, FOXO3, ONECUT1, KLF8, ZHX1, ZNF280D, TCF23, HES3, EBF1, ZKSCAN4, ZNF182, SKI, ZBTB8B, HINFP, DMTF1, PURG, MAFB, ZNF169, ZNF518B, KLF7, ZNF189, CDC5L, ZNF577, A0A8W4FLH5,
ZNF404, A0A287B4F4, NOTO, NFYB, A0A5G2QGV0, ZNF654, ZNF710, ZNF613, LOC100152623, ASCL5, ZNF599, HLF, FOXD1, DMRT3, ZBTB35, IRF6, TP63, ZSCAN31, SCRT2, SCX, FOXF2, E2F4, EBF3, OSR1, ZNF180,
ZNF502, KLF6, ZNF516, ZNF70, TFDP1, ZNF79, LOC100739480, SP100, ZNF619, ELF3, SALL3, BHLHA15, TBX1, GLI4, SP8, ZNF35, ZNF274, PAX2, NFAT5, ZNF7, E2F8, ZSCAN10, JUNB, ZNF461, REL,
ZSCAN23, MXD3, GLIS1, SKOR2, BATF2, ZNF689, DMRT2, ETV1, ZNF384, SIM2, ZBTB48, F1S2L9, SOX6, FOXA3, ZNF280B, SPIC, ONECUT3, GTF3A, SMAD9, FOSL1, ZNF711, HIVEP2, BBX, ATMIN, ZNF287,
ZBTB42, ZNF529, ZBTB16, PRDM4, ZNF317, TCF12, BATF, CEBPG, ELF4, LOC100738134, ZNF664, ZNF219, ZNF648, ZKSCAN8, ZSCAN26, ELF1, ZSCAN25, LOC100623639, SCRT1, ZIC2, ZNF892, MYOD1, HES4, HIC1, FOXD4,
FOXO1, ZNF451, FOXN1, TCF7L1, ZNF432, LOC110261320, E2F7, ZFP28, HES6, A0A287AVR8, HELT, LOC100521069, PURA, LOC110259662, ZNF75D, MYBL2, ZNF568, TEAD4, SOX30, E2F3, ZNF594, ZNF566, FOXL2, EHF, ZNF322,
TSHZ2, A0A286ZK45, ZNF236, ZNF660, ZNF624, ZBTB40, RFX7, ZNF649, FOXB1, NPAS1, NFYA, ZNF789, ZNF397, TBX19, ZNF227, LOC100627222, ZNF146, ZNF263, FEZF2, MYBL1, ZNF536, MYPOP, XBP1, TSHZ3, ZNF772,
ZNF367, ZNF438, A0A287A0S5, ZBTB18, ZNF140, EBF2, MNT, FOXD2, LOC102166602, MYB, TBR1, LOC100738050, SPIB, BHLHE22, LRRFIP1, MZF1, ZSCAN16, JDP2, MXD4, PRDM15, LOC100517149, ZIC5, ATF3, SPI1, ZNF184,
MYF6, LOC100516615, FOXI2, SALL4, ZNF133, TBX22, A0A287AI91, E2F6, ZBTB47, ZNF383, ERG, TEAD3, A0A4X1U5U3, ZNF283, NFE2L2, ATF6, PURB, ZIC4, CEBPE, ZBTB7B, PROX2, IRF9, MYT1, ASCL4, FOXA2,
ZBTB43, CSRNP2, MSC, MESP2, ZNF483, NEUROD1, CASZ1, A0A287ALJ8, STAT5B, POU6F2, TWIST2, ZNF268, MAFF, POU6F1, GABPA, TBX6, TFEC, ZNF777, ZSCAN12, EGR4, SMAD4, CC2D1A, ZBTB7C, ZNF662, ZNF771,
ZNF316, BMAL1, NFIA, ZNF623, ZNF787, ZNF232, SOX5, ZNF74, A0A8W4FPT9, TBX18, GATAD2B, TBX10, A0A286ZY63, OVOL2, FERD3L, F1RP82, ZNF329, MYOG, GLIS2, TSHZ1, LOC100513741, ZBTB38, MLXIP, ZNF793, OVOL1,
ATF7, SP2, ZHX2, TCF3, RFX6, LOC100516355, MGA, ZNF513, MAFG, WT1, ZNF202, NEUROD2, GATAD2A, STAT5A, ZNF558, ZNF354B, HDX, LOC100737756, OLIG1, NOBOX, SMAD3, FOXL1, MAFK, HES7, ETV3,
LOC110261314, SNAI2, BACH1, KLF14, NFE2, ZNF569, SIM1, ZNF396, FOXS1, ZFP14, LOC100514656, DACH2, SIX6, ETV5, ZNF454, PTF1A, ETV4, TEF, A0A8W4FIB7, ZNF630, LOC102163337, SATB1, BCL6B, ZNF181, LOC100517751,
ZKSCAN1, FOXF1, ZBTB11, LOC100525433, SMAD5, FOS, ZEB1, ZNF570, ZNF239, ZNF24, ZNF514, SKOR1, ETV2, DPRX, MESP1, NACC1, ZNF23, ZFP69B, ZNF473, RFX2, FOXJ2, FEV, MAFA, ZKSCAN2, ZSCAN30,
NACC2, RLF, ZFAT, FOXO4, LOC110259370, LOC110261321, SP9, IRF4, ZNF891, SPDEF, ZSCAN20, LOC110261288, ATOH7, ZNF174, NFATC3, ZFP37, CEBPD, E2F2, NEUROG3, LOC100627632, HBP1, ZNF436, CC2D1B, HES5, PAX5,
ZNF177, FOXD3, ZNF471, ZBTB7A, ZNF518A, RFX5, ZNF292, SP6, ATOH1, FOXA1, FOSB, ZNF76, RBPJL, OVOL3, ZBTB8A, GLIS3, ZNF444, RFX1, RARG, NEUROG1, ONECUT2, RELB, ZNF768, MAF, ZNF333,
CIC, EGR1, LOC100513362, SKIL, ZBTB22, ZNF408, KLF9, ZNF550, ETS2, SATB2, MSGN1, NFATC1, E2F5, ZNF143, PLAGL2, ERFL, DEAF1, A0A4X1T9G5, SP110, CSRNP3, LOC100514110, ZNF135, CARF, DBP, ZSCAN29,
ZFP1, HAND2, KLF12, TBX15, A0A287A520, ZNF10, NFIC, FOXJ3, ZNF217, ZNF496, CREBRF, GATA1, CSRNP1, ZNF341, LOC100521431, GLI3, BHLHA9, MYCN, HES2, LOC102165847, LOC100520720, TCF21, LOC110255247, KLF17, CREB3L1,
ZNF248, BHLHE23, LOC100623035

Genes annotated directly: enables, IEA; IBA (156):
MSX1, NKX2-5, MIXL1, LHX9, NKX6-2, SIX2, IRX2, HOXB4, POU2F1, TAL1, MEOX1, HOXD3, SIX5, HOXC6, ZFHX3, HOXB6, VAX2, BARHL2, HOXC13, GSC, HOXD10, PDX1, A0A5G2QM61, POU2F2, ISL2,
HOXD4, NKX1-1, HOXD11, TLX1, LOC100157664, GSC2, GSX1, OTX1, HOXB8, MSX2, NKX2-4, DLX3, LMX1A, HOXB13, HOXD8, EN1, HOXB7, LHX5, IRX5, DLX6, IRX4, HOXB5, ZFHX4, LOC102158190, HOXA11,
HOXB2, PHOX2B, POU4F3, ALX3, LMX1B, LYL1, HOXC10, HOXD1, POU2F3, SHOX2, IRX1, NHLH2, DLX2, NKX6-1, BARHL1, HOXA4, POU3F4, NKX6-3, POU3F1, IRX6, HOXA13, LHX4, GSX2, HOXA1, VENTX,
CLOCK, CUX2, LHX3, NKX2-8, NPAS2, NKX2-2, LHX8, POU5F1, GBX2, SIX4, PHOX2A, PRRX2, NKX3-1, PROP1, TFE3, TLX3, SRF, EN2, NKX3-2, PAX3, PITX3, NKX2-3, MEOX2, PAX4, HOXC5,
GATA5, POU3F3, DLX5, HMX3, GBX1, EVX1, DRGX, GATA3, HMX1, HOXA7, POU3F2, NKX2-6, GATA4, CRX, ISX, ZFHX2, NKX2-1, HOXC4, CUX1, POU4F1, PRRX1, HOXC11, EMX1, HOXA3, POU4F2,
NANOG, RAX2, VAX1, HOXB3, HOXC8, BARX1, ISL1, DMBX1, HOXA5, LBX1, HOXD13, HOXA2, NKX1-2, ARX, DLX4, IRX3, EMX2, PITX2, TLX2, DLX1, BARX2, RAX, TWIST1, LOC110255212, HOXA10,
HMX2, MKX, BSX, NHLH1, HOXB1, EVX2

Genes annotated directly: enables, IBA; IEA (66):
- ATF2 (activating transcription factor 2)
- BHLHE40 (basic helix-loop-helix family member e40)
- BHLHE41 (basic helix-loop-helix family member e41)
- BMAL2 (basic helix-loop-helix ARNT like 2)
- CEBPA (CCAAT enhancer binding protein alpha)
- CFP (complement factor properdin)
- CREB1 (cAMP responsive element binding protein 1)
- CREB3 (cAMP responsive element binding protein 3)
- DACH1 (dachshund family transcription factor 1)
- E2F1 (E2F transcription factor 1)
- EBF4 (EBF family member 4)
- ELF2 (E74 like ETS transcription factor 2)
- ETS1 (ETS proto-oncogene 1, transcription factor)
- ETV6 (ETS variant transcription factor 6)
- ETV7 (ETS variant transcription factor 7)
- FOXC1 (forkhead box C1)
- FOXC2 (forkhead box C2)
- FOXE1 (forkhead box E1)
- FOXI3 (forkhead box I3)
- FOXK1 (forkhead box K1)
- FOXK2 (forkhead box K2)
- FOXO6 (forkhead box O6)
- GATA6 (GATA binding protein 6)
- GCM1 (glial cells missing transcription factor 1)
- GCM2 (glial cells missing transcription factor 2)
- HAND1 (heart and neural crest derivatives expressed 1)
- HES1 (hes family bHLH transcription factor 1)
- HEY1 (hes related family bHLH transcription factor with YRPW motif 1)
- HEY2 (hes related family bHLH transcription factor with YRPW motif 2)
- HEYL (hes related family bHLH transcription factor with YRPW motif like)
- HIF1A (hypoxia inducible factor 1 subunit alpha)
- HIF3A (hypoxia inducible factor 3 subunit alpha)
- IRF3 (interferon regulatory factor 3)
- IRF5 (interferon regulatory factor 5)
- JUN (Jun proto-oncogene, AP-1 transcription factor subunit)
- KLF5 (KLF transcription factor 5)
- MAZ (MYC associated zinc finger protein)
- MLXIPL (MLX interacting protein like)
- NFATC2 (nuclear factor of activated T cells 2)
- NFATC4 (nuclear factor of activated T cells 4)
- NFIB (nuclear factor I B)
- NFKB1 (nuclear factor kappa B subunit 1)
- NPAS4 (neuronal PAS domain protein 4)
- NR4A1 (nuclear receptor subfamily 4, group A, member 1)
- NR4A2 (nuclear receptor subfamily 4 group A member 2)
- OLIG2 (oligodendrocyte transcription factor 2)
- PROX1 (prospero homeobox 1)
- RELA (RELA proto-oncogene, NF-kB subunit)
- RUNX3 (RUNX family transcription factor 3)
- SIX3 (SIX homeobox 3)
- SNAI3 (snail family transcriptional repressor 3)
- SOX8 (SRY-box transcription factor 8)
- SP1 (Sp1 transcription factor)
- SREBF2 (sterol regulatory element binding transcription factor 2)
- STAT2 (signal transducer and activator of transcription 2)
- TBX20 (T-box transcription factor 20)
- TBX21 (T-box transcription factor 21)
- TBX5 (T-box transcription factor 5)
- TCF15 (transcription factor 15)
- TCF7L2 (transcription factor 7 like 2)
- TEAD2 (TEA domain transcription factor 2)
- TFAP4 (transcription factor AP-4)
- TP73 (tumor protein p73)
- USF2 (upstream transcription factor 2, c-fos interacting)
- ZGLP1 (zinc finger GATA like protein 1)
- ZNF644 (zinc finger protein 644)

Genes annotated directly: enables, IEA (70):
ADNP, ALX1, ALX4, ARID3C, CDX1, CDX2, CDX4, DBX1, DBX2, FAM170A, FOXP3, GATA2, HESX1, HHEX, HLX, HNF4A, HOXA9, HOXB9, HOXC12, HOXC9, HOXD12, HOXD9, HSF1, HSF4, IRF7,
LEF1, LHX1, LHX2, LHX6, MEIS1, MITF, MNX1, NR1H2, NR1H3, NR2E1, NR4A3, NR5A1, OTP, OTX2, PAX6, PAX7, PBX1, PBX2, PCBP1, PITX1, PKNOX1, PPARA, PPARD, PRDM12, SIX1,
SOX11, SOX12, SOX14, SOX17, SOX18, SOX4, SOX7, STAT6, TFAP2B, TFAP2C, TFAP2D, THRA, THRB, UNCX, VEZF1, VSX1, VSX2, ZFP91, ZNF579, ZNF609

Genes annotated directly: enables, IBA; IEA; ISS (4):
EGR2, MYC, SOX9, SREBF1

Shown not to apply (2):
- DMRTC2 (DMRT like family C2): enables, IBA
- A0A287AGK9: enables, IBA

Further genes annotated to more specific terms (186):
F1RTW1, ZBTB6, CTCFL, EPAS1, GFI1, NR5A2, AEBP1, ZNF281, ZC3H4, ZNF510, RORB, PRDM5, RFX4, PATZ1, LOC100521785, A0A8W4F752, BACH2, ZFP82, OR51E2, A0A5G2R160, PPARG, NR1I2, GRHL3, ZNF148, PAQR7,
PRDM16, ZNF652, GTF2I, HNF4G, ZNF800, NR2E3, ZNF276, ZNF572, ZNF8, GZF1, GRHL1, MEIS3, ZBTB10, ZBED2, ZBTB26, NR3C1, RORC, NKRF, ZGPAT, KCNIP3, ZFX, ZNF639, ZNF646, REPIN1, ABHD2,
USF1, ZBED6, RXRA, THAP1, ZBTB17, ASCL1, ZC3H6, A0A8W4FKA7, ZBTB34, TGIF1, ATF6B, NR1D1, NR3C2, RARA, SMAD2, ZBTB32, RBPJ, LOC106504154, ZBTB37, ZNF41, NR1D2, A0A8W4FH67, RXRG, NFIL3, HSF2,
ZC3H8, AHR, LOC100517731, ZBTB49, SOX1, NR1H4, ZNF691, NR2F2, ZNF212, INSM2, ESR2, FOXP2, ZBTB39, ERF, SAMD7, VDR, A0A287B3D1, ZNF750, PGR, MEIS2, ZNF692, GTF2IRD1, BCL11A, IKZF5, RBAK,
A0A5G2RK01, A0A8W4FA24, ZNF784, A0A5G2QHX7, ESR1, ESRRG, FOXR1, PRDM1, PLAGL1, ZNF22, ZBED1, NR6A1, SNAI1, ESRRB, PLSCR1, NR2F6, F1SCQ0, TFAP2E, FOXP4, A0A5G2RD63, TFCP2L1, FEZF1, ZNF382, SOX21, ZNF398,
NR2F1, ZNF175, F1RWE6, A0A287AVL6, ZFP92, A0A286ZU60, GPER1, TFCP2, GRHL2, ZNF32, ZBTB2, ZBTB12, IKZF3, ZNF852, HIC2, AHRR, LOC110261309, LOC110261334, ATF5, PBX4, SOX3, ZNF575, ZBTB20, ZBTB45, ZNF668,
PDE3A, ZNF683, RORA, GMEB2, I3LTP2, USF3, ZNF12, A0A286ZU77, ZFP90, AR, SRY, MTF1, ZNF512B, PAQR8, INSM1, ZBTB5, ZBED4, A0A8W4FMG0, A0A5G2R220, A0A8W4FM57, ZBTB46, ZNF300, TGIF2, NR2C1, ZBTB14,
FOXH1, ZBTB33, THAP11, RXRB, PAX9, NR1I3, UBP1, ESRRA, PBX3, LOC106504195, ZNF628
